Relations of Homo sapiens AGPAT3 in MSigDB transcription factor motif sets, through Pathway Commons

AGPAT3 has its expression controlled by VDR.